gga-miR-1601
Gallus gallus, miRDB v6.0

Method: targets predicted by MirTarget, scored from 50 to 100; a score above 80 is most likely real

Predicted targets, score 80 to 90 (30):
ATP6V0D2 CAPN6 CCDC191 CCSER1 CDKN2A CMC4 DPF3 FRZB GNB1 KCTD7 KLHL42 LOC100859020 LOC107049024 LOC124416954 LOC415312 LRAT LUC7L3 MCM6 MYO5A MYRIP NDNF PAPPA PCBP3 PPP1R8 PTPRB
RCAN2 STAC TAGLN3 TTPAL UBQLN1

Predicted targets, score 90 to 100 (10):
LRFN2 NMRAL1 MRPL47 HIVEP2 COL4A1 E2F3 SMAD9 GDNF DTNBP1 STXBP3

Transcript models since retired from RefSeq, score 80 or more (27):
- XM_015297850
- XM_015276371
- XM_015277824
- XM_015283200
- XM_417811
- XM_015284199
- XM_015290266
- XM_015282943
- XM_015277532
- XM_015285552
- XM_015282946
- XM_015276349
- XM_015276345
- XM_015283195
- XM_015301352
- XM_004935375
- XM_015297851
- XM_015276350
- XM_015277531
- XM_015285963
- XM_015286924
- XM_015277074
- XM_004941226
- XM_015286922
- XM_015300025
- XM_015284200
- XM_015276370
